Organism: Homo sapiens
Source: Harmonizome dataset DisGeNET Gene-Disease Associations
Set type: disease
Association: gene-disease associations curated from genetic association studies
Measurement: genetic association by data aggregation from genome-wide association and other genetic association studies

Genes (14):
CSF2, CSF3, EEF1E1, EPO, FGF13, FGF2, IL11, MPL, MPRIP, RIPK3, SOD2, TLR2, TP53, TXN

Gene set: Radiation Syndrome
Link: https://www.disgenet.org/browser/0/1/0/C0034535
